# Decreased Susceptibility To Induced Morbidity/Mortality MP:0009764

Organism: Mus musculus
Source: Enrichr library MGI Mammalian Phenotype Level 4 2024
Set type: genes associated with a phenotype
Resource: http://www.informatics.jax.org/

Genes (56):
- Ank1 (ankyrin 1, erythroid)
- Peli2 (pellino 2)
- Tgm2 (transglutaminase 2, C polypeptide)
- Trp53 (transformation related protein 53)
- Hspa12a (heat shock protein family A (Hsp70) member 12A)
- Pdcd1 (programmed cell death 1)
- Eef2 (eukaryotic translation elongation factor 2)
- Adora2b (adenosine A2b receptor)
- Fitm1 (fat storage-inducing transmembrane protein 1)
- Map1lc3b (microtubule-associated protein 1 light chain 3 beta)
- Cd300a (CD300A molecule)
- Lta (lymphotoxin A)
- Nos3 (nitric oxide synthase 3, endothelial cell)
- Nr1d1 (nuclear receptor subfamily 1, group D, member 1)
- Mapk9 (mitogen-activated protein kinase 9)
- Fcer1g (Fc receptor, IgE, high affinity I, gamma polypeptide)
- Tnf (tumor necrosis factor)
- Nos1 (nitric oxide synthase 1, neuronal)
- Aqp4 (aquaporin 4)
- Bcl2a1a (B cell leukemia/lymphoma 2 related protein A1a)
- Hmgxb4 (HMG box domain containing 4)
- Camk2d (calcium/calmodulin-dependent protein kinase II, delta)
- Il1b (interleukin 1 beta)
- Dhx58 (DExH-box helicase 58)
- Fitm2 (fat storage-inducing transmembrane protein 2)
- Ccm2l (cerebral cavernous malformation 2-like)
- Tnfrsf1a (tumor necrosis factor receptor superfamily, member 1a)
- Plg (plasminogen)
- Eeig1 (estrogen-induced osteoclastogenesis regulator 1)
- Trim8 (tripartite motif-containing 8)
- Retnlb (resistin like beta)
- Irak2 (interleukin-1 receptor-associated kinase 2)
- Rb1 (RB transcriptional corepressor 1)
- Sgk1 (serum/glucocorticoid regulated kinase 1)
- Pld1 (phospholipase D1)
- Alkbh7 (alkB homolog 7)
- Scube1 (signal peptide, CUB domain, EGF-like 1)
- Cxcr2 (C-X-C motif chemokine receptor 2)
- F3 (coagulation factor III, tissue factor)
- MBL1P
- Bid (BH3 interacting domain death agonist)
- Ripk3 (receptor-interacting serine-threonine kinase 3)
- Insr (insulin receptor)
- Atp6ap2 (ATPase, H+ transporting, lysosomal accessory protein 2)
- Nox4 (NADPH oxidase 4)
- S1pr3 (sphingosine-1-phosphate receptor 3)
- Mmp7 (matrix metallopeptidase 7)
- Clic4 (chloride intracellular channel 4)
- Gas6 (growth arrest specific 6)
- F2r (coagulation factor II thrombin receptor)
- Pde4b (phosphodiesterase 4B, cAMP specific)
- Habp2 (hyaluronic acid binding protein 2)
- Trim27 (tripartite motif-containing 27)
- Sphk1 (sphingosine kinase 1)
- Tlr4 (toll-like receptor 4)
- Anxa1 (annexin A1)
